OR10J1 (Homo sapiens): relations recorded in MSigDB transcription factor motif sets

OR10J1 has its expression controlled by FOXO4; GFI1; POU2F1; TAL1; TCF12; TCF3; TFAP4.